Set: WP_HYPOXIA_DEPENDENT_SELF_RENEWAL_OF_MYOBLASTS
Species: Mus musculus
Database: MSigDB 2026.2.Mm, WikiPathways
Description: Hypoxia dependent self renewal of myoblasts
Exact source: WP5023

Members (13):
- Notch1 (notch 1)
- Myog (myogenin)
- Cdkn1a (cyclin dependent kinase inhibitor 1A)
- Foxo1 (forkhead box O1)
- Hes1 (hes family bHLH transcription factor 1)
- Pax7 (paired box 7)
- Myf5 (myogenic factor 5)
- Hey2 (hairy/enhancer-of-split related with YRPW motif 2)
- Hsp90b1 (heat shock protein 90, beta (Grp94), member 1)
- Hey1 (hairy/enhancer-of-split related with YRPW motif 1)
- Myod1 (myogenic differentiation 1)
- Myh1 (myosin, heavy polypeptide 1, skeletal muscle, adult)
- Hif1a (hypoxia inducible factor 1, alpha subunit)
